# Clca3a2

Organism: Mus musculus
Source: miEAA, miRTarBase mature

microRNAs (18):
mmu-miR-1187, mmu-miR-1198-5p, mmu-miR-148a-3p, mmu-miR-148b-3p, mmu-miR-152-3p, mmu-miR-1927, mmu-miR-1933-3p, mmu-miR-1960, mmu-miR-3473d, mmu-miR-466a-5p, mmu-miR-466e-5p, mmu-miR-466f-3p, mmu-miR-466p-5p, mmu-miR-511-3p, mmu-miR-582-5p, mmu-miR-674-5p, mmu-miR-7a-5p, mmu-miR-7b-5p
